# Regulation of Innate Immune Response (GO:0045088)

Organism: Homo sapiens
Source: Enrichr library GO Biological Process 2026
Set type: genes annotated to a Gene Ontology biological process
Resource: http://www.geneontology.org/

Genes (95):
ACOD1, ADAM8, AKIRIN2, APPL1, APPL2, AURKB, B2M, BANF1, BIRC2, BIRC3, C3, CACTIN, CASP8, CCL5, CD1D, CD300A, CD300C, CD300E, CD300H, CDC37, CEP63, CFH, CFI, CPT1A, DDX39A,
DHX58, DHX9, DTX4, ERAP1, EREG, FADD, FCGR2B, FGR, FPR2, GBP5, HLA-A, HLA-B, HLA-C, HLA-E, HLA-F, HLA-G, IFI16, IFI35, IFNB1, IFNK, IRAK3, IRF1, KAT5, LRP8, LYAR,
MUL1, N4BP1, NFE2L2, NLRC3, NLRP4, NMI, PARP1, PARP9, PIM1, PLSCR1, PLSCR2, POLR3B, POLR3C, POLR3D, POLR3F, POLR3G, PTPN1, PTPN11, PTPN22, PTPN6, RALB, RIOK3, RNF135, RNF185, S100A9,
SAMHD1, SFN, SH2D1B, SLC15A4, TASL, TIRAP, TKFC, TLR8, TNFAIP3, TRAFD1, TREM2, TREX1, TRIM21, TRIM56, TYRO3, USP38, XIAP, YWHAZ, ZDHHC18, ZDHHC4
